Organism: Homo sapiens
Source: ChEA3 tissue library, adipose
Content: genes co-expressed with the factor in samples of this tissue

Co-expressed genes (300):
C10orf95, RP11-196I18.3, FTLP3, ZSCAN12P1, GAPDHP2, RPL3P8, KB-67B5.12, RP11-832N8.1, PARP4P2, RPL7AP64, AL353662.1, GAPDHP33, EIF3LP2, SERINC4, UTS2, ZKSCAN4, VENTXP4, KCNIP4, CTU2, CSTL1, NSUN6, RP11-110J1.2, SERPINE3, HOXA1, BHLHE22,
ALDH8A1, EEF1AKMT1, BTBD10, TESK2, FGF9, FAM86EP, RP11-124D2.7, ZCCHC4, GBA1LP, GPATCH3, CLBA1, ASGR1, C8orf44, ADRA2B, SIGLEC7, C17orf107, RPL6P27, BCL2L11, MIEF2, ZNG1B, ZNF85, PPBP, LUZP2, SUV39H2, FRMPD1,
HMGN5, NDUFC2-KCTD14, OTUD3, KLC3, ZNF518B, CENPI, IL12RB1, AP4M1, RPA3, PTPRT, RPL19P14, RP11-804M7.1, WDR59, NSMCE3, TSNARE1, PDCL3, L3MBTL4, GLIPR1L2, CHRNB2, ANKMY1, GTF2B, TRIP4, NAPB, RNF8, FBH1,
SPP2, SELENOK, ANKAR, KLHL27, SYMPK, COMMD3-BMI1, MCAT, PIGV, CTR9, MAGEH1, ZNF398, CSNK2A3, PEX11B, EPC2, ZNF277, SNRNP35, INTS7, ELP4, EXOC6, TRAPPC14, ABHD17B, PIGB, DNAJC17, METTL2B, MTND5P11,
XTBD1, RP5-862P8.2, C16orf89, ELP3, ANP32A, PDZK1, DHX38, UMPS, POC1B-GALNT4, PGAP3, TRPT1, PSMG1, FOXJ2, YOD1, C1orf216, CFAP68, HOXD8, KAT14, RAB29, AC010886.2, CTNS, CEP57L1, RPS6KA1, HSPBAP1, NFKBIE,
IFT22, ZC2HC1A, NUTM2D, BRIX1, DERL2, PQBP1, DCAF10, TMEM222, TRIM13, PEX16, ZACN, RPSAP48, ZNF548, POMK, MTA3, MITF, HGH1, ZNF226, TUBB1, C17orf58, ITGA2B, DNM1P46, POC1B, NAMPTP1, ZNF829,
TEX2, LDLRAD3, NUDCD2, ADAT1, LAMC2, C11orf98, PTPN6, HERPUD2, SESN1, ARPIN-AP3S2, NEUROD2, ASCC1, CTBS, CRIPT, PHYH, TUFT1, AHCYL2, P2RY13, PPP1R21, GRK6, SUPT20H, GREB1, ZNF320, NUP93, C3orf70,
AIMP1, TNKS2, RAB27B, SLC25A32, FGF11, NABP2, C19orf25, RSPH3, CLEC12A, DUSP22, TXNDC9, AARSD1, MATK, FAM184B, SAMTOR, KCTD7, MCUB, TOPORS, SMIM19, TNFAIP8, CHMP7, H2AC18, NANS, AIMP2, GMPPB,
TTL, POFUT4, PLAG1, SLC35B1, TRUB1, KCNJ5, GRAP2, CLCN5, RUNX1, DNTTIP2, H2BC9, TRAPPC6B, RP11-154D6.2, KIT, EIF2D, ANO8, LINC02693, DMAP1, RNF114, SNRPA, TOGARAM2, STK25, B4GALT7, RANBP10, ZNRF1,
IFFO2, TMEM9B, KIFBP, RNF220, CCDC9B, INO80, PPARGC1B, EPB41L5, TXNDC16, VTA1, DNAH1, RNF181, TIMM44, WHAMM, LRRC14, RAB3D, TENT5C, AP5M1, ZNF518A, AMDHD2, TGFBRAP1, SUDS3, SH3BP1, C5orf24, DDB2,
NIPSNAP3A, PPP1R13L, POU5F2, MT1G, DCTN5, DRG1, RRP1B, PRPF38A, RP1-283E3.4, BMAL2, LYRM1, PWP1, SNX6, UBE2Q2P1, SLC2A13, METTL3, RP11-488C13.1, RHOF, C2orf92, ACAP3, SRRM4, TRIM25, ING1, CIAO1, GCM1,
DGLUCY, DROSHA, CEP295, AP2A2, MAP2K3, DCAF1, DHRS4, TRMT44, TIAM1, SPPL2B, PRR14L, TSSC2, TCEAL8, UNC13D, CDS2, ZNF121, MZT2A, PHF11, MRPL32, H4C16, MOB1B, PRKAG1, DUT, UROD, PJA1

Transcription factor: ZSCAN21 (zinc finger and SCAN domain containing 21)
